Organism: Homo sapiens
Source: Enrichr library Rare Diseases AutoRIF Gene Lists
Set type: genes associated with a disease
Resource: https://amp.pharm.mssm.edu/geneshot/

Genes (244):
ACE, ACTG2, ADAR, ADM, AFP, AGA, AHSG, ANG, ANGPT2, APC, APP, ARF1, ARG2, ASCL1, ASH1L, ASL, AVIL, AVP, AVPR1B, BAD, BAX, BCL2, BCOR, BCR, BID,
BOLL, BORA, BRAF, C3, C7, CAD, CASP3, CASR, CAST, CCK, CCNB1, CCS, CD34, CD4, CD40, CD40LG, CD44, CD5, CD99, CDH6, CDKN1B, CDKN2A, CDX2, CEACAM5, CFP,
CGA, CHEK2, CHGA, CHGB, CHIA, COL18A1, CPE, CRH, CRHR1, CSK, CTNNB1, CTNS, CYP2D6, CYP3A4, CYP3A5, DAD1, DCC, DPT, DST, E2F1, ECD, EFS, EGF, EGFR, EMD,
ENO1, ENO2, ENO3, ESD, F2, FANCC, FAP, FAS, FEV, FGF2, FGF3, FRY, GAL, GALM, GALT, GAN, GCA, GCGR, GDA, GFAP, GHRH, GHSR, GIP, GP2, GREM2,
GRN, GRP, HAL, HDC, HES1, HGF, HIRA, HLA-A, HP, HPRT1, HSD11B2, HTT, IAPP, IDE, IGF1, IGF1R, IGF2R, IGFBP1, IKZF1, IPMK, ITCH, JAK3, JUND, KCNQ1, KIT,
KY, LARS1, M6PR, MAL, MARCO, MARS1, MED1, MEN1, MGMT, MKI67, MLH1, MMP9, MOS, MSC, MSH2, MSH3, MSH5, MSH6, MTOR, MUTYH, MYC, NACA, NCOR2, NEUROD1, NF1,
NKX2-2, NODAL, NOTCH1, NOTCH3, NOTO, NPY, NR2F1, OAT, OTC, PAK3, PAPPA, PARL, PCNA, PEPD, PGF, PGP, PIK3CD, PITX1, PKD1, PMS2, POLE, POLK, POMC, POR, POU5F1,
PRKN, PRL, PTCH1, PTEN, PTH, PTHLH, PTS, PVR, PYGM, PYY, RAC1, RBPJ, REG3A, REN, RET, RHO, RUNX1, RUNX3, RYR1, RYR2, RYR3, SARAF, SCG5, SCTR, SDHD,
SHBG, SLC18A1, SLC6A4, SMAD4, SMS, SRI, SSR2, SST, SSTR1, SSTR2, SSTR5, STAR, STH, STK11, STS, SUMO1, TBX19, TCF3, TFF1, TG, TGFB1, TGFBR2, TLE5, TM4SF5, TP53,
TPH1, TPH2, TRAC, TRH, TRIM37, TSC1, TSC2, TTF1, TTN, TUSC2, TYR, UCN, UCN3, UGT1A1, UGT1A6, VEGFA, VHL, VIP, XIAP

Gene list: Carcinoid syndrome
